Organism: Macaca mulatta
Source: Gene Ontology annotations
Aspect: molecular function
Evidence codes: IBA biological aspect of ancestor; IEA electronic annotation

Genes annotated directly (7):
- F7G769: enables, IBA; IEA
- FDX2 (ferredoxin 2): enables, IBA; IEA
- CYCS (cytochrome c, somatic): enables, IEA; IBA
- CYBB (cytochrome b-245 beta chain): contributes to, IEA
- FDX1 (ferredoxin 1): enables, IEA; IBA
- ETFA: enables, IBA; IEA
- ETFB: enables, IEA; IBA

Genes annotated directly: enables, IEA (17):
A0A5F8AHJ1, AKR7A2, CIAPIN1, COX3, CYBA, CYC1, CYTB, ETFDH, LOC701966, LOC702309, LOC715623, NDOR1, NDUFS1, NQO2, SDHB, SDHC, STEAP4

Further genes annotated to more specific terms (34):
- NDUFS2 (NADH:ubiquinone oxidoreductase core subunit S2)
- COX7A1 (cytochrome c oxidase subunit 7A1)
- NDUFV1 (NADH:ubiquinone oxidoreductase core subunit V1)
- ND3 (NADH dehydrogenase subunit 3)
- A0A5F8A9X5
- ND4 (NADH dehydrogenase subunit 4)
- ND2 (NADH dehydrogenase subunit 2)
- UQCRFS1 (ubiquinol-cytochrome c reductase, Rieske iron-sulfur polypeptide 1)
- NDUFS7 (NADH:ubiquinone oxidoreductase core subunit S7)
- COX2 (cytochrome c oxidase subunit II)
- MT-CO2
- A0A5F8A9R9
- ND4L (NADH dehydrogenase subunit 4L)
- COX1 (cytochrome c oxidase subunit I)
- NDUFS3 (NADH:ubiquinone oxidoreductase core subunit S3)
- A0A5F7ZMJ4
- NDUFB7 (NADH:ubiquinone oxidoreductase subunit B7)
- SURF1 (SURF1 cytochrome c oxidase assembly factor)
- AIFM2 (AIF family member 2)
- NDUFA10 (NADH:ubiquinone oxidoreductase subunit A10)
- A0A5F8AG34
- A0A5F7ZY77
- ND1 (NADH dehydrogenase subunit 1)
- A0A5K1VQ37
- NDUFS4 (NADH:ubiquinone oxidoreductase subunit S4)
- LOC721639 (NADH dehydrogenase [ubiquinone] iron-sulfur protein 2, mitochondrial pseudogene)
- NDUFV2 (NADH:ubiquinone oxidoreductase core subunit V2)
- LOC700087
- A0A5F7Z7D4
- H9H4D5
- ND5 (NADH dehydrogenase subunit 5)
- ND6 (NADH dehydrogenase subunit 6)
- NDUFS8 (NADH:ubiquinone oxidoreductase core subunit S8)
- LOC705178 (cytochrome b-c1 complex subunit Rieske, mitochondrial)

GO term: electron transfer activity
A molecular function representing the directed movement of electrons from one molecular entity to another, typically mediated by electron carriers or acceptors, resulting in the transfer of energy and/or the reduction-oxidation (redox) transformation of chemical species. This activity is fundamental to various biological processes, including cellular respiration and photosynthesis, as well as numerous enzymatic reactions involved in metabolic pathways.
Identifier: GO:0009055
Parent terms: is a molecular_function
Child terms with annotated genes: cytochrome-c oxidase activity (6); electron-transferring-flavoprotein dehydrogenase activity (2); quinol-cytochrome-c reductase activity (5); NADH dehydrogenase (ubiquinone) activity (26)
